Phenotype: abnormal penis morphology
Species: Mus musculus
Database: Mouse Genome Informatics, Mammalian Phenotype annotations of single-gene genotypes
Description: any structural anomaly of the organ of copulation and urination in the male
Identifier: MP:0005187
Parent terms: is a abnormal renal/urinary system morphology; is a abnormal external male genitalia morphology
Child terms with annotated genes: abnormal foreskin morphology (1); phimosis (1); large penis (2); small penis (10); abnormal glans penis morphology (16); penis prolapse (5)

Genes whose perturbation gives this phenotype (4):
- Efnb2 (ephrin B2): Efnb2<tm1Henk>/Efnb2<+> PMID:15223334
- Fkbp4 (FK506 binding protein 4): Fkbp4<tm1Shou>/Fkbp4<tm1Shou> PMID:17142810
- Kctd13 (potassium channel tetramerisation domain containing 13): Kctd13<em1Djla>/Kctd13<em1Djla> PMID:36196997
- Serpinc1 (serine (or cysteine) peptidase inhibitor, clade C (antithrombin), member 1): Serpinc1<tm1Dwr>/Serpinc1<tm1Dwr> PMID:14592998

Further genes annotated to more specific terms (26):
- Apc (APC, WNT signaling pathway regulator)
- Arb2a (ARB2 cotranscriptional regulator A)
- Asah1 (N-acylsphingosine amidohydrolase 1)
- Atp2a2 (ATPase, Ca++ transporting, cardiac muscle, slow twitch 2)
- Eda (ectodysplasin-A)
- Gnptab (N-acetylglucosamine-1-phosphate transferase, alpha and beta subunits)
- Gnrh1 (gonadotropin releasing hormone 1)
- Gnrhr (gonadotropin releasing hormone receptor)
- Hmga2 (high mobility group AT-hook 2)
- Hoxa13 (homeobox A13)
- Hoxd13 (homeobox D13)
- Inhba (inhibin beta-A)
- Kiss1 (KiSS-1 metastasis-suppressor)
- Kiss1r (KISS1 receptor)
- Lepr (leptin receptor)
- Lhcgr (luteinizing hormone/choriogonadotropin receptor)
- Lmna (lamin A)
- Mab21l1 (mab-21-like 1)
- Nhlh2 (nescient helix loop helix 2)
- Notch3 (notch 3)
- Per2 (period circadian clock 2)
- Ptch1 (patched 1)
- Sgta (small glutamine-rich tetratricopeptide repeat (TPR)-containing, alpha)
- Traf6 (TNF receptor-associated factor 6)
- Uaca (uveal autoantigen with coiled-coil domains and ankyrin repeats)
- Wdr11 (WD repeat domain 11)
